# negative regulation of long-term synaptic potentiation (GO:1900272)

Organism: Rattus norvegicus
Source: miEAA, GO Annotations indirect mature

microRNAs (5):
- rno-miR-150-5p
- rno-miR-195-5p
- rno-miR-290
- rno-miR-342-3p
- rno-miR-93-5p
